# Exercise-induced myoglobinuria

Organism: Homo sapiens
Source: DisGeNET, all sources
Class: Finding

Score 0.1 to 0.3 (8):
- ACADL (acyl-CoA dehydrogenase long chain)
- ACADVL (acyl-CoA dehydrogenase very long chain)
- PFKM (phosphofructokinase, muscle)
- PGK1 (phosphoglycerate kinase 1)
- PHKA1 (phosphorylase kinase regulatory subunit alpha 1)
- STRN4 (striatin 4)
- FKRP (fukutin related protein)
- CRPPA (CDP-L-ribitol pyrophosphorylase A)

UMLS: C1845155
